microRNA set: CA11
Species: Homo sapiens
Database: miEAA, miRTarBase mature

microRNAs (1):
- hsa-miR-26b-5p
